PMC6996360-HEP4-4-219-s001.xlsx-M0 JV-down-Ensembl Gene Name
Homo sapiens, Enrichr library Rummagene signatures

Study: PMC6996360
Set type: gene sets mined from supplementary tables of open-access papers
Resource: https://rummagene.com/

Labelled down (286):
ABCC5, ABCD2, ABRAXAS2, ACMSD, ADAMTS12, AFMID, AGK, AGPS, ALDH1L2, ALDH6A1, ALDH7A1, ALDH8A1, ALG3, ANKRD16, AOX1, AP4M1, ARFGAP2, ARMC12, ASL, ATN1, ATP10A, ATP1A1, BCKDHA, BGN, BHMT2,
C2CD5, CACFD1, CALB2, CASTOR1, CAVIN4, CBR3, CBS, CCAR1, CCDC170, CDK5RAP1, CDO1, CERT1, CHCHD4, CHDH, CKMT2, CLIC6, CLRN2, CMPK2, CMSS1, CNNM4, COL4A1, COL7A1, COMTD1, COQ6, CRABP2,
CRYZL1, CTDSPL, CTH, CYC1, CYP4V2, CYP7A1, CYSTM1, DCPH1, DFFB, DGAT1, DGKH, DHTKD1, DPYD, DRP2, EFHC1, EGR2, ELL, ELP2, EPB41L1, ESD, ETFRF1, ETNPPL, FAABTP, FAM110B, FAM13C,
FAM185A, FBLN1, FBXO9, FECH, FHIP1B, FKBP11, FLOT2, FOLR2, FOLR3, FTCD, FUT8, GALNT11, GALNT3, GAS7, GCSH, GDPD3, GHDC, GLMP, GLUD1, GLUD2, GNAI1, GNL3, GNPAT, GOT1, GPD1,
GPD1L, GPRC5D, GSTA1, GSTA2, GSTA3, GSTA5, GSTO1, GSTZ1, GTPBP10, GUCY2C, GUF1, HEXD, HGH1, HIBADH, HNF4A, HOGA1, HPD, HPGD, HSD17B10, HVCN1, HYCC1, HYI, IGF2, IL17RB, INS,
ITGB4, ITGB6, KCNK1, KIF11, KLC2, KMT5C, LARP1, LARP4B, LASP1, LGALSL, LIN7A, LMO4, LYRM7, MALSU1, MAN2A1, MBNL3, MDH1, MEAF6, MED9, MEDAG, MELTF, MFSD1, MGST3, MOCS3, MPP7,
MPV17, MRPL10, MRPL24, MRPL45, MRPS10, MRPS30, MRPS33, MRPS5, MSRB3, MTFMT, MTHFD1, MTR, MTURN, MTUS2, MYO1A, NAAA, NDRG1, NDRG2, NDUFA13, NFKBIZ, NGF, NID2, NME6, NMRK1, NNT,
NOP2, NPEPL1, PAICS, PAQR4, PATJ, PBLD, PDAP1, PDLIM2, PDXK, PEX3, PFAS, PHB2, PHKB, PKLR, PLA2G15, PLCL2, PNLIPRP1, PNP, PPAT, PPIF, PPP4R2, PRKAG3, PRPF38B, PSMG3, PSPH,
PTPMT1, RARA, RCHY1, RHCG, RIOK1, RMDN1, RNF141, ROBO3, RORA, RUFY2, RUNDC3B, SARDH, SARS2, SAXO2, SCPEP1, SDR16C5, SFXN1, SFXN2, SH3BP5, SH3PXD2A, SHMT2, SLC10A1, SLC13A1, SLC15A1, SLC16A13,
SLC1A5, SLC25A1, SLC25A13, SLC25A17, SLC30A6, SLC34A2, SLC35C1, SLC35F1, SLC38A5, SLC39A4, SLC4A11, SLC51A, SLC5A1, SLC5A8, SMAD6, SMPD1, SSUH2, ST3GAL2, SUCLG2, SUOX, SUSD2, SVIL, SYTL2, TAMALIN, TAT,
TECTA, TGFBR1, TIMM50, TMED6, TMEM144, TMEM256, TMPRSS5, TMTC4, TNFRSF11A, TOMM20, TPCN1, TPI1, TPMT, TRAF4, TRAIP, TRAK2, TRIP10, TRIT1, TRPV6, TTC39A, TTLL12, TUBB3, TWIST2, UBP1, UPF2,
UQCC5, UQCRC2, USP12, WASHC4, WDR77, ZCCHC17, ZFYVE19, ZNF608, ZNFX1, ZP2, ZSWIM6
